Set: hsa-miR-548x
Species: Homo sapiens
Database: Harmonizome dataset TargetScan Predicted Conserved microRNA Targets
Link: http://www.targetscan.org/cgi-bin/targetscan/vert_70/targetscan.cgi?mirg=hsa-miR-548x
Set type: microRNA
Association: target gene-microRNA associations predicted using conserved miRNA seed sequences
Measurement: association by computational motif search

Genes (1092):
CKS1B, CPEB4, EEF1A1, SLC38A1, GNE, UBAC2, CDYL, DNMT1, TIGD3, IGFBP3, CSNK1G3, LLGL2, TMCC3, ZNF365, SKAP2, TAF4, CECR2, PUS7, ICAM5, MMADHC, EYA3, MAP3K1, LHX1, PLXNA4, DLL4,
TBC1D22B, PLEKHB2, MFAP2, MED12, CCZ1B, CALN1, GLCE, SLC25A44, EMSY, LRRTM4, SCG2, ZBTB2, SOX21, BBS5, ING3, OAF, XRN2, ZNF609, TGDS, AAGAB, SHISAL1, CRADD, COL17A1, GEM, HDAC9,
MRPL49, B4GALT4, TWF1, PDE10A, ANGPTL1, DHX32, HACD3, SCAI, CDKN1C, ZNF469, TNRC6B, ZNF740, BRD10, ZSWIM6, CLSTN1, PPP1R16B, SOCS1, PPP2R2B, USP43, ELOVL4, DIP2B, BEND4, RAB27B, BTG3, RBM27,
ANP32E, TMEM64, LRRC41, FRS2, TAF5, GDPD1, REV1, PUM2, TFDP1, DYRK2, UGGT1, IKZF2, TOMM70, KMT2A, MARCHF4, SPICE1, USP25, SOX2, RIT2, MICAL3, TENT4A, CD47, PRKCB, ERLEC1, CHUK,
UFL1, SYT4, ZNF605, DCK, SIAH1, TMEFF2, CDH10, DKC1, ZNF704, PHLDA1, BDH2, ARFGEF1, AMFR, SCAND3, DBI, NABP1, HMGN1, NQO1, PPP4R3A, ARMC1, INPPL1, FMNL2, TAB2, MEX3B, METAP1,
TRPC1, FOXN2, SETBP1, CCNA2, SERPINB7, SNRPD1, SLC25A30, NFYA, RYK, SLC23A2, IGSF8, SIAH2, TUT4, PROSER1, PDCD4, C10orf90, HAND1, CYP26A1, NOVA1, PRSS35, RPS6KA3, ATF1, ARHGEF18, PRMT3, NETO1,
ARK2N, COG2, TRIP12, IQGAP2, USP42, CLDN12, EPG5, CYP26B1, BCOR, P2RY10, ST6GAL1, MKRN1, ZBED4, LIG4, DNAJB5, GRIK3, RHOB, BTBD10, TENM2, UBE2B, CDKN1B, HERPUD2, FGFR3, DCTD, C12orf75,
PPFIA1, NAB1, NR3C1, ERBB3, COL1A1, GRB2, RBM47, RNF180, CPEB3, DPH5, PGR, ZNF80, CAMKMT, ZNF3, ATL2, MAP3K2, SNF8, PLEKHM3, PPP4R3B, MED13, TFPI2, RBPJ, NPM1, ZNF280D, GKAP1,
ADGRB3, ABHD13, ACSL3, SBSPON, AFF3, HERC3, CALB1, RIMS4, SAR1B, ETF1, PGAP6, SEC16B, HBEGF, HYCC1, SLC20A1, PLD5, YLPM1, WTAP, WTIP, SPOCK3, NKX2-1, MTSS1, BCKDHB, UBXN2B, PANK4,
ABLIM2, PSMD11, ZFHX4, PIK3R3, TENM4, SPTB, PKN1, NT5C2, YWHAZ, LRRTM2, HMGXB4, TBC1D8, TMOD1, CYTH1, TLNRD1, FERMT2, CRISPLD1, IFRD1, GABRB3, PURA, XYLT1, KANSL1, REDIC1, TPPP, DICER1,
DCUN1D5, RYBP, RALYL, COQ10A, ARAP2, EIF2AK4, PTPRD, GTF2I, APH1A, FBXO11, GPC4, GPC6, DDA1, ARHGAP24, RAP1B, CLK4, ZNF292, GRIK2, DNAJA2, NDST3, CELF2, RHOQ, PPP3R1, NECAB1, PI4K2B,
SNCA, MTMR12, ANO4, CD2AP, SLC25A37, EMB, ARL13B, UBE2G1, U2SURP, HIF1A, ISM1, IGFBPL1, TBP, KDM4C, CNEP1R1, ALDH5A1, CBX1, JAK2, DGCR2, CCNY, WWC3, TBR1, SLC25A11, STRN3, MOSPD1,
CLINT1, FAT1, NTN4, ZC3H12C, LIN7C, CTBP2, HDAC2, RAB40B, SLC5A3, DSEL, INPP5F, MRGBP, TGIF2-RAB5IF, GNB2, DHX33, BDNF, TCAIM, NOL4, NCOR1, THAP11, RAB5IF, MYT1L, PIGN, UBXN4, YTHDF3,
TOX3, SRGAP2, TIAL1, NREP, MECOM, ACD, REEP1, EN2, DNAAF9, CDC73, GTPBP1, BRINP3, EFNA2, PJA2, AKAP6, TRMT1L, GTF2IRD1, DAG1, TTC28, CBLL1, VRTN, MAPK6, ATRNL1, BCL2L1, NUP98,
NUFIP2, PTBP2, NET1, FOXJ3, SMIM8, GABRA4, SYT6, SORBS1, KANSL1L, SNAPC1, DNAJC13, KIAA1549, UQCRB, KLHL29, POLH, PPARGC1B, PLAGL2, YES1, KDELR1, SOX6, SMOC1, STXBP6, CNOT8, YTHDF1, CS,
NCAPD2, TMEM263, AZIN1, DENND4B, FZD3, FAM161A, PLEKHM1, KHSRP, OSBPL8, MZT1, ASF1B, KMT2D, RYR3, TLCD3A, HSBP1, LPCAT3, FUBP1, MCL1, ABI2, CSNK1G1, RBM22, TMCC1, FOXP2, GNG2, ACVR2B,
CTNND1, CELSR2, CAMK1D, TLK1, ESX1, RCHY1, HMGCR, ELAVL1, ARID4A, BAZ2A, LZTS1, HNRNPA3, JARID2, ACVR1, VASH2, ZNF567, ZFAND5, UBE2H, CARTPT, GABBR2, ANO8, ILF3, N4BP2L2, CLUH, PDXDC1,
SV2A, EREG, SPTSSA, PER3, PSIP1, TLE3, CXCL14, CNOT7, CRAMP1, DACT1, CYBB, ARHGEF6, ANKH, KMT2C, MATR3, PSD3, PIGM, AKAP1, GPR83, HSPA4, KLB, ST6GALNAC5, GJC1, ZCCHC14, PCBP4,
CTBP1, LHFPL3, RSBN1, CANX, ADGRF3, HMGB1, SETD7, ZBTB39, RAF1, CDKN2D, DCBLD2, PARP8, SOX9, ZMAT2, COG3, TOR1AIP1, HOXC13, ZNF148, ETS1, ZNF395, INTS3, GID4, TCF7L2, NECTIN4, PRMT1,
NEO1, VASP, GRAMD1C, MGA, ALMS1, TMBIM6, KIAA2013, CNPY2, TET2, R3HDM2, GPR153, PRKAA1, MARCHF5, MARCHF3, CASP6, KALRN, RHOBTB3, CDS2, DNAL4, FAM107B, PPP2R2D, SEMA4D, MAML3, EMP2, MAT2B,
BRD9, GABRP, LRATD2, GAP43, ERP44, STK24, RPS27L, UBN2, KLHL15, NLGN1, DNAJC11, GPR12, ESRP1, MTCL2, PSTPIP2, LARP4B, MSI1, SCAF8, GLYR1, CDH4, PPP4C, HDGFL3, TSPAN9, NOTCH1, RBM20,
CTCF, GRK2, FGF14, DNAJB1, MAFB, LPGAT1, RNF6, CPSF2, RBM3, BCL9L, DIS3L2, ZMYND8, TNPO1, GRAMD4, CPEB1, BTG2, EEIG1, HMGB3, CUX1, ZMYND19, PTBP1, PRC1, STRN, BACH1, SCAF4,
PPP1R1A, TCF7L1, SERTAD2, C1QL2, NSMCE4A, DMRTB1, NCOA3, FHDC1, PIK3R1, SLC71A2, DCAF12, KMT5A, RBFOX2, DNAJB11, CSMD1, ARHGAP39, ST8SIA3, ICE2, SOCS7, PDS5A, ZBTB7C, HOXA3, RELB, PSMA2, XPR1,
GRM4, LUC7L3, RPAP3, MMGT1, HAPLN3, GATA2, LIFR, NFIB, ZNF652, GLG1, H3-3A, RECK, KPNA4, DUS4L, AGPAT1, STAG2, NUDT11, ATP11A, PLPPR4, MED13L, RBBP4, UBXN2A, KCMF1, VTI1A, WDR44,
DMD, OTX1, IRX2, NWD2, RIMBP2, HUWE1, SEMA6D, SLC35A3, TMEM106C, NSD2, UBALD2, B3GALNT2, TIAM1, DYRK1A, MIMS2, BCL11A, EIF4E, AGPS, HDGF, ARHGAP29, ANKRD13C, CSNK2B, SSH3, AMBRA1, USP24,
TGFBR3, SOX1, THSD7B, OTUD3, PTPN14, MACROD2, C3orf62, MOB4, HSPE1-MOB4, ADGRA2, SBK1, MAST4, SMARCD1, AKAP12, SHC3, TBL1X, NLK, USP7, ATRN, SYT1, EXD2, PHF23, RBM26, MGRN1, GFRA2,
DACH1, RBM14, SF3B3, KLF12, DMXL2, IP6K1, HNRNPC, KANK4, TMX1, OSMR, MYEF2, KIAA0408, SLC16A4, FYRD1, FOXD3, SLC35D1, MKRN3, KDM7A, RRP1B, PTK2, TEX261, HNRNPDL, IGF2R, NKAIN1, VAV2,
ZEB1, MBTD1, MAB21L1, HDAC3, TENM1, GRIN2D, BORCS6, PTMS, SRSF7, DNMT3B, KAT6B, PDS5B, TIPRL, DDX46, RBMS2, SCML2, PHKB, PLAT, TRIM28, SSU72, USP31, TRPM7, IFT54, VEGFA, SSH2,
CIZ1, CTDP1, NR2C2, PPARD, ZZEF1, INTS13, CNBP, EGR3, BCLAF3, ACVR2A, CREM, KCNJ13, PTPRE, MEX3C, MRS2, METTL9, TWSG1, NFAT5, IFT80, RAC1, ZNF207, RABEP1, HCFC1, ARID1A, PCSK2,
SOS1, SSR3, DYNC1LI2, JMY, SGMS2, DTNA, MARCHF6, LRFN3, EIF4H, ZNF384, DLX2, FUT8, ARL6IP6, B3GALT2, GRIA2, PIGA, DESI2, LAMTOR1, CCND2, CLDN11, SHANK3, GTF2H5, KLHL9, TRERF1, ADNP,
POU3F1, USP37, LPP, PITPNM3, CPNE8, PCMTD1, ZMYM3, CNNM2, SIDT2, SOWAHA, PAG1, GPD2, GOSR2, GOLGA1, SLF2, CDC42BPB, FBXO21, TESC, INSYN2A, YBX2, SLC35C1, NIPBL, CAMTA1, ITM2C, RARA,
PAPPA, FGF12, UBR5, ZFYVE16, TXNDC15, MAP2K4, RUNX3, ARL8A, ARMC8, ARX, SYNCRIP, PLXNA2, RSKR, SFMBT1, ZCCHC8, VIM, TMEM230, PCBP1, XRN1, CEP85L, BLCAP, ARCN1, BMAL1, KIF26A, ARHGEF26,
BMP3, SIGLEC1, RGS7BP, RBM17, PAK2, HIVEP2, KCTD12, SHISA9, PTPN5, FRMPD4, OTX2, ZFR, ATP2A2, PCGF3, MARCKSL1, PGAP1, GSE1, MAK16, SH3BP4, CPEB2, SORCS1, NUMA1, DOCK3, CELF1, PSME3,
CFAP97, GRIN3A, ANP32A, DCLK1, MFN1, SMURF1, HMGN3, SMARCAD1, PRRC2B, RAB3GAP1, PPP1R21, EXTL3, NPAS3, BCR, KCNJ2, GNAI3, CAB39, DMRTA2, LRRN3, ZMIZ1, RORB, KCNJ18, ERLIN1, ZNF618, ELAVL2,
SMCHD1, LSM12, MOB1B, CFAP44, PDAP1, PMEPA1, ERLIN2, GLRA3, COL4A5, FAM76B, UBE2R2, TMEM65, TM9SF3, QTMAN, ATP2B2, TSPAN3, IPMK, COPS2, EBF1, DCAF11, INTS6, AFAP1, TOP1, SATB1, STIM2,
NRIP1, OTUD7B, CSNK1A1, GATC, NOTCH2NLA, RGL1, MVB12B, UGDH, VAPA, SHMT2, TAFA5, TRAF7, PBX1, NAA15, MID2, ERG28, PNPLA4, PRPF38B, NOTCH2, IFFO2, HELZ, CREB5, PRRC2C, KLHL5, MYNN,
MAP3K3, RNF2, ARK2C, CYP4V2, KLF3, DCLK2, SMAD4, CYLD, ATXN7L1, RBMS1, RBMS3, PPP3CA, MAFG, STX7, ARHGAP5, CREBBP, BRWD3, KCNJ12, CNOT6L, LCORL, GDF6, AHCYL1, SEZ6L, CLSPN, SECISBP2L,
XIAP, ZDHHC8, PDE6B, NAMPT, SATB2, SPPL3, CHP1, PKIA, ATRX, MYORG, NUP50, DDX3X, SEC62, UNC5D, RIMS1, GNG12, C1orf21, SPRY4, BCAP29, CUL3, TOX, SLC2A1, UNKL, FECH, MRPL17,
MAPKBP1, IPPK, TRUB1, KSR2, MTDH, BNC2, MARK4, PHF2, TMEM86A, VEZF1, ZNF106, DPY19L1, FAM204A, PEX5L, NUS1, NEGR1, RASGRF1, ALCAM, BSN, TAOK1, OCLN, CALM1, DGCR8, PHF21B, SOX11,
LYRM2, PPP1CB, DPY19L3, HCFC2, ANKRD33B, PITPNB, QKI, SLC36A1, SKI, KLHL3, CPSF6, NMT2, NECAP1, FLI1, NDST1, MBNL2, AMOTL2, MARCKS, ASH1L, KAZN, KDM5A, TASOR, GIGYF2, RIMOC1, SSR1,
LIN54, UBE2W, EFNA5, LRATD1, DTD2, MBNL1, SLC12A2, DPP8, TBC1D15, WNT5A, MDM4, ACVR1B, SELENON, BPNT2, TMEM135, RAB22A, TRAPPC10, IPO5, STARD13, ZNF260, TSHZ2, LONRF2, PPARGC1A, ATP2B4, AEBP2,
H3-3B, ZFX, TENT4B, MEX3A, ZNF770, SLAIN2, RNF150, SMAD2, GSK3B, VANGL2, MAF, STX11, SMAD5, KPNA1, RAB2A, PRTG, USP46, NEBL, LRRC15, NFIA, ARID2, PRKCA, PANK1, PEX13, MTCL3,
ONECUT2, FGD6, KCTD10, TTYH2, ST8SIA4, SNX27, PAN3, KDSR, DNAJC18, PURB, QTRT2, NOS1AP, SOX4, HIF1AN, TMOD2, TADA2B, IDE, ABLIM1, RAB6B, PAQR5, BTBD7, NAA50, ANKRD52, STK4, SLC2A12,
LRCH1, ZBTB44, MBNL3, ALG10B, ZNF516, SPIRE1, HDAC4, MPZL1, PRKAA2, SLC30A7, CREBRF, SYNPO2, ERCC4, CLCN5, ZEB2, STX17, TSTD2
